Organism: Rattus norvegicus
Source: Rat Genome Database disease ontology annotations
Evidence codes: ISO sequence orthology

Genes annotated directly (3):
- Gnai2 (G protein subunit alpha i2): ISO from ClinVar PMID:25741868
- Aip (AHR interacting HSP90 co-chaperone): ISO from ClinVar PMID:17360484
- Alk (ALK receptor tyrosine kinase): ISO from ClinVar PMID:25741868

Disease: Familial Isolated Pituitary Adenoma
Identifier: DOID:9007671
Synonyms: familial isolated pituitary adenomas
Parent terms: is a growth hormone secreting pituitary adenoma
